# MYO5B

Organism: Homo sapiens
Source: miEAA, miRTarBase mature

microRNAs (6):
- hsa-miR-218-5p
- hsa-miR-1229-3p
- hsa-miR-103a-3p
- hsa-miR-16-5p
- hsa-miR-587
- hsa-miR-1304-3p
